Organism: Macaca mulatta
Source: Gene Ontology annotations
Aspect: cellular component
Evidence codes: IBA biological aspect of ancestor; IEA electronic annotation

Genes annotated directly (4):
- ANKRD27 (ankyrin repeat domain 27): is active in, IBA | located in, IEA
- SNX5 (sorting nexin 5): located in, IEA
- SNX6 (sorting nexin 6): located in, IEA
- VPS26A (VPS26, retromer complex component A): located in, IEA

GO term: tubular endosome
A network of fine tubules in the vicinity of the Golgi complex and around the centriole.
Identifier: GO:0097422
Parent terms: is a cellular anatomical structure; part of endosome
